microRNA set: GO0045111 intermediate filament cytoskeleton
Species: Mus musculus
Database: miEAA, miRWalk GO mature

microRNAs (15):
- mmu-let-7b-5p
- mmu-miR-133a-3p
- mmu-miR-149-5p
- mmu-miR-15a-5p
- mmu-miR-17-5p
- mmu-miR-181a-5p
- mmu-miR-19b-3p
- mmu-miR-223-3p
- mmu-miR-24-3p
- mmu-miR-297a-5p
- mmu-miR-301b-3p
- mmu-miR-31-5p
- mmu-miR-324-3p
- mmu-miR-7b-5p
- mmu-miR-9-5p
